Organism: Homo sapiens
Source: ChEA3 tissue library, skin
Content: genes co-expressed with the factor in samples of this tissue

Co-expressed genes (300):
LILRA2, AGBL4, CLEC4C, RPS6P20, RP11-566K19.12, AC110926.4, RP11-229P13.2, SPIB, LINC03042, AC016712.1, CYP3A43, BSND, NR1I3, AP006285.1, AP006285.2, ONECUT3, STMND1, ACOXL, BCL2L15, ATP1A4, VENTXP4, KCNK3, RP11-270M14.1, ABHD1, MDS2,
RP11-333E13.4, MKRN9P, POLN, RSPH10B2, ZNF969P, RP11-58E21.1, UNGP1, SLC26A8, VSIG1, ADGRD2, SNTG1, CYP17A1, SLC30A2, PSPN, SLAMF6, ZDHHC8BP, RP11-809N15.3, CRTAM, PLA2G2C, HMGB1P39, WFDC8, FCRL2, DMBT1L1, TAF1L, RP11-77H9.1,
ACTG1P9, NLRP12, IAPP, SNX29P2, SIGLEC11, RP11-586D19.1, ZNF835, SLC52A1, CTC-543D15.1, PDE6B, TASL, RP11-339B9.1, CFAP97D1, ZFR2, LYL1, YWHAQP5, GAPDHP72, ATP6V0D2, AC105339.1, CAGE1, CCDC198, CDH18, CEACAM22P, ARHGDIG, TMSB4XP4,
HMGB1P8, CTD-2547L16.3, ADRA1A, AC156455.2, RP11-483G21.3, DGKB, KCTD19, ALDH8A1, SVOP, PNLIPRP1, FRMPD3, PRAM1, RP11-804M7.1, MTND4P30, TMEM191C, PDCD6IPP2, KRTAP9-6, FTLP2, KCNE3, CTD-2521M24.4, CARM1LP, TCF23, FRRS1L, MARCKSL1P2, MSANTD1,
CNBD2, MEFV, IYD, HSP90AA6P, SULT2A1, CELA2A, CASP16P, ARL11, PBOV1, AC073551.1, OTUD6A, ELOCP33, RHBG, SMIM31, NMUR1, PHKG1, ZIM3, NOS2P3, AC019109.1, SRARP, AL354828.2, SLC13A5, ANKRD62, LRRC36, TMEM145,
LGSN, GP2, ASB18, RP11-288E14.2, LY9, KCNC2, WNT9B, RP11-208P4.1, TMPRSS11BNL, KRT42P, PRSS40A, MYT1L, SYP, CTRC, FUT6, MTCO1P25, RPL29P25, ZNF713, TBXA2R, EXOC3L2, MRLN, PLEKHD1, AC009967.3, CCDC27, NPHS1,
FAM153CP, MORN3, KCNG4, EIF3EP2, RP11-169L17.3, TERB1, EFCAB5, RP11-266I3.1, HCAR1, KCNA7, LILRB1, ADAM29, TMEM266, PRR27, DOCK8-AS1, MAGEB10, ACSL6, PABIR3, HAMP, WASHC2EP, CABP4, F2RL3, ATP5F1EP2, RP11-583F2.1, RP11-111F16.2,
PIGBOS1, AL354828.1, AC111200.2, SCIMP, NPFFR1, NYAP2, ZNF843, PPP5D1P, CCDC62, MRPS17P1, RP11-124D2.7, IZUMO1, SLC36A3, ABCC6, CFAP74, IFT20, SLC12A3, SYNPO2L, DIRAS2, LY6G5C, TLR10, RP11-310N16.1, PDZD7, HSD17B13, OR13I1P,
AC063976.7, PTGES3L, CATIP, NWD1, RP11-153I24.5, ZNF385C, FTLP3, RP11-606M12.1, MYCBPAP, MYL10, SLC22A11, SLC36A2, BEND2, LRRD1, SLC6A4, PTCHD1, SLC5A5, IL23R, GAPDHP69, ADAM3A, FCAR, KCNE1, TPTE2P2, C5AR2, CCDC200,
CSTL1, RP11-2I17.1, CDH17, RP1L1, TMEM239, RPL7P47, RP5-1198O20.5, CYP8B1, PDE4C, RPL3P1, AC005176.2, FLJ42102, RP11-34P1.1, PDILT, NAP1L6P, FAM227A, CMB9-22P13.1, RP11-551L14.4, SIDT1, C1orf167, BNIP3P28, TLCD3B, GDF5-AS1, RP11-515E23.1, RP11-745O10.4,
GSTT4, PCDHGA8, ABCC13, FLT3LG, RP11-346I3.2, ANXA2P3, ZNF674, HSCB, HRH4, SEC22B, GOLGA6L22, EEF1A1P8, SLC51A, FTLP10, RP11-624J6.2, KLB, MINAR2, BRDT, RP11-365F18.3, NOTO, SLC28A2, SEC14L4, ACTG1P11, ACTG1P2, INGX,
CCNB3P1, SIGLEC8, AC007325.1, TMEM130, RP11-347C12.3, FFAR4, CRX, SYT5, VSTM1, SCN11A, DEPDC4, KNG1, RP13-198D9.4, KLRC1, DAND5, RP11-553P9.1, DHODH, MARCKS, DNAJB13, Z97634.3, CTD-2063L20.1, UPB1, TBC1D27P, C2CD4A, AGXT

Transcription factor: AIRE (autoimmune regulator)
